cyclic-GMP-AMP transmembrane transporter activity
Sus scrofa, Gene Ontology annotations

Enables the transfer of cyclic-GMP-AMP from one side of a membrane to the other.

Identifier: GO:0140360
Parent terms: is a adenine nucleotide transmembrane transporter activity; is a guanine nucleotide transmembrane transporter activity; is a purine ribonucleotide transmembrane transporter activity
Aspect: molecular function
Evidence codes: IEA electronic annotation

Genes annotated directly (1):
- LRRC8A (leucine rich repeat containing 8 VRAC subunit A): enables, IEA
